Organism: Mus musculus
Source: MSigDB 2026.2.Mm, Mammalian Phenotype Ontology

Members (109):
Adra1b, Agpat5, Ahr, Akap9, Amelx, Angpt2, Ar, Arb2a, Arx, Atp8b1, Bckdha, Bcl2l2, Bco2, Bmal1, Bmpr1b, Btbd18, Cacna2d2, Ccdc157, Ccdc62, Cd27, Cdkn1a, Cga, Dach2, Dnaja1, Dpy19l1,
E2f6, Ecscr, Egr1, Emsy, Entr1, Fbrsl1, Fbxw18, Fkbp4, Fshr, Garin1a, Gata4, Gdf7, Ggt1, Ghr, Gnrh1, Gnrhr, Golph3, Gpatch4, Gpr155, Gprc6a, Grtp1, Hmga2, Hook2, Hoxa13, Hsd17b3,
Irag1, Kcnn4, Kctd13, Kif16b, Kiss1r, Klhl6, Lasp1, Lbr, Ldb3, Lep, Lepr, Lhb, Lhcgr, Lhx3, Lhx5, Lsm8, Mark2, Mboat7, Mfsd14a, Mmp20, Mogat2, Mta1, Mvk, Nkx3-1, Nr5a2,
Parp1, Pdcd7, Pdxdc1, Pfkm, Plag1, Prl, Prrg4, Prss48, Psap, Ptch1, Pth2, Rarg, Rbm10, Rln1, Rnf212, Rpl12, Safb, Scyl1, Six6, Slc10a1, Slc29a3, Sox14, Spred1, Srd5a2, Star,
Stx2, Tmem248, Txndc5, Vgf, Vip, Vnn3, Wdr62, Whrn, Zmym2

Gene set: MP_SMALL_SEMINAL_VESICLE
reduced size of one of the two folded, sac shaped, glands that is a diverticulum of the ductus deferens
Exact source: MP:0001157
